bovine
Homo sapiens, Harmonizome dataset GeneRIF Biological Term Annotations

Set type: biological term
Association: gene-biological term associations from literature-supported statements describing functions of genes
Measurement: association by literature curation

Genes (109):
ADA, ADAMTS2, ADORA1, ADORA2A, ADRB2, AKR1A1, AKR1B1, ANXA6, APOH, AQP1, ARL2, ATF1, BMP2, BMPR1A, BRD4, CASP3, CASP8, CASR, CD209, CDKN1C, CGB3, CLDN2, CP, CPB2, CREBBP,
CREM, CRYAA, CSF2, CSN3, CXCL8, CYP1A1, DDX11, ELMOD2, ELN, F2, FBN3, FCGRT, FFAR2, FGA, FGF2, FIZ1, FOS, GART, GLTP, GLUD1, GLUD2, H19, HLA-DRB1, HYAL1, IFI35,
IFNB1, IGF1, IL11, IL6, IL6R, INHBA, ISG20, KCNQ1OT1, KDSR, KRAS, LALBA, LMBR1L, LPL, MAPT, METAP2, MME, MMP13, MRPL10, MYBPC1, NCALD, NFKB1, OPN4, PDP1, PLA2R1, PLAGL1,
PLG, PLGRKT, PNP, POU5F1, PRKACA, PRKCI, PRNP, RANBP2, RELB, RET, RPGR, RPGRIP1, SAMHD1, SCD5, SCRN1, SEC23A, SEC24C, SMAD1, SMAD5, SMAD9, SOD1, SPP1, STAT3, TBCD, TERC,
TF, TFPI2, TGFB1, TGFB2, TGFB3, TIMP1, TMPRSS15, TNF, TSHR
